Organism: Rattus norvegicus
Source: miEAA, GO Annotations indirect mature

microRNAs (9):
rno-miR-138-5p, rno-miR-181c-5p, rno-miR-34a-5p, rno-miR-27a-3p, rno-miR-93-5p, rno-miR-200a-3p, rno-miR-140-5p, rno-miR-199a-5p, rno-miR-9a-5p

microRNA set: positive regulation of MHC class II biosynthetic process (GO:0045348)
